KRTCAP2
Homo sapiens, Harmonizome dataset Pathway Commons Protein-Protein Interactions

keratinocyte associated protein 2.  (NCBI Entrez Gene Database, 200185)

Link: http://www.ncbi.nlm.nih.gov/gene/200185
Set type: interacting protein
Association: protein-protein associations from low-throughput or high-throughput protein-protein interaction data
Measurement: association by data aggregation

Genes (311):
CCDC85C, PCBP2, TUBB4A, IMPDH2, M6PR, ATP5F1D, SRPRB, RPLP1, IRAK1, AIFM1, HSP90AA1, FAM162A, LAMP1, SPTLC1, ECPAS, KPNB1, ALYREF, OSBPL8, TIMM10, TIMM50, RPS6, TNPO2, PNKD, LYPLAL1, RAB1B,
SSR4, XPO5, ERLIN2, CDIPT, RPL27, CLTA, SNED1, ATXN2L, DDOST, RPS3A, RPS27, RPL36, BAX, AURKB, CYB5R3, MLLT11, TECR, ELOC, ABHD12, STIP1, ATP1A1, YBX1, SLC25A3, RPL12, HSP90AB1,
COX5A, RAB5IF, FANCD2, RANBP1, RPS28, SLC37A4, COXFA4, CCDC47, RAB11A, GCN1, RAD23A, RPL21, TM9SF2, UQCRC1, NRF1, VIM, HADHA, STOML2, NDUFAF4, NUP205, TFRC, SRSF2, PTRH2, ATP5F1A, FKBP8,
SLC25A11, RPLP2, HNRNPM, DPM1, RAB6A, HNRNPD, RPN1, SFXN1, ASPH, MLF2, ATP5MF, SKP1, RCN2, RPL7, CLPP, TIMM23, STUB1, ACTB, TMEM33, SMC4, SEC61A1, MAIP1, RAB10, RBBP4, LETM1,
TUBB3, TXN, ATP5MK, HSPA6, HSPBP1, XPO1, VDAC2, AUP1, RPL23, POLDIP2, PCNA, ATP5PB, RPL5, DNAJC7, RPL13, RPL18, EMD, SEC61B, C3, SDHA, PABPC1, APP, CHCHD3, STAT3, TRIM28,
SCAMP3, ST13, CCT5, ATP5PD, PPP2R1A, PHB1, SLC25A1, RANBP9, SNRPF, VAT1, TOMM22, GIGYF1, TSC22D1, RPL8, AFG3L2, TMX1, PGRMC1, VAPA, CCT7, ZNG1F, MMS19, SERBP1, CCDC124, CREB3, DAD1,
PPP2CB, DHRS7, EEF1B2, NDUFS3, EPRS1, ZMPSTE24, RPS4X, PPP6C, HACD3, MAD2L1, NUCLEOLIN, CPT2, RPL35, IRS4, SLC1A5, POLR2H, SCO2, HNRNPDL, CYB5B, RPL15, UFL1, LMAN2, TMED2, TNS2, USP7,
ATP2A2, YWHAB, RPS14, KPNA2, RFT1, VHL, MTA2, TUBB, TMEM205, PPP2R5C, EIF4A1, DHCR7, ACOT8, DNAJA4, RPSA, ATP5PF, RAB21, GTF3C3, TUBB2A, SSR3, YWHAE, EEF1G, ATP1B3, RPL4, SLC25A13,
TTC1, RPL17, UBE2C, ATP5PO, LMAN1, NDUFS7, RPL19, SLC25A6, HM13, C1QBP, PPP2R1B, DNAJC11, SYNJ2BP, MARS1, SLC25A12, DNAJA1, DNAJA2, PSMD2, XRCC5, TUBB4B, RUVBL2, RPL3, IARS1, CALM1, IMMT,
LRPPRC, RAB5C, TMED10, TAGLN2, CEPT1, EPHX1, GTF3C5, CHCHD6, SACM1L, TARS2, NDUFAF3, ARL8A, CLPX, SYNGR1, NDUFA13, RUVBL1, BSG, TNPO3, FANCI, SEC22B, ATP5MG, DHRS7B, NAP1L1, SLC25A4, RPL22,
VDAC1, PHB2, COX4I1, CHP1, ATXN10, TUBB6, ALG1, PARP1, HNRNPK, RAB14, BAG2, BCAP31, SLC3A2, NOMO3, PHGDH, SSR1, SLC16A1, EEF2, PGRMC2, YWHAZ, COX6C, ATP5F1C, UQCRC2, NDUFA5, SLC25A18,
HADHB, XPOT, STAT2, PSMD6, GID8, SDF4, PCBP1, CSE1L, VAMP3, RPL6, PRKDC, CLPB, NIPSNAP1, PCYOX1, FAM186B, SLC25A5, ESYT2, TOMM70, CANX, RPL26, EIF2S1, ARCN1, GNB3, COX17, RPN2,
SV2A, BZW1, SLC25A10, RPL23A, NDUFA8, RPL29, HSD17B12, ELOB, TMEM109, RAB7A, CCT2
